Organism: Homo sapiens
Source: Harmonizome dataset GO Biological Process Annotations 2015
Set type: biological process

Genes (39):
- APLF (aprataxin and PNKP like factor)
- BCL6 (BCL6 transcription repressor)
- BTK (Bruton tyrosine kinase)
- C3 (complement C3)
- C4BPA (complement component 4 binding protein alpha)
- C4BPB (complement component 4 binding protein beta)
- CD226 (CD226 molecule)
- CD28 (CD28 molecule)
- CD40 (CD40 molecule)
- CLCF1 (cardiotrophin like cytokine factor 1)
- CR1 (complement C3b/C4b receptor 1 (Knops blood group))
- EXOSC3 (exosome component 3)
- FCER1A (Fc epsilon receptor Ia)
- FCER1G (Fc epsilon receptor Ig)
- FCER2 (Fc epsilon receptor II)
- FOXJ1 (forkhead box J1)
- FOXP3 (forkhead box P3)
- HPX (hemopexin)
- IFNG (interferon gamma)
- IL10 (interleukin 10)
- IL2 (interleukin 2)
- IL27RA (interleukin 27 receptor subunit alpha)
- IL4 (interleukin 4)
- LTA (lymphotoxin alpha)
- NDFIP1 (Nedd4 family interacting protein 1)
- NECTIN2 (nectin cell adhesion molecule 2)
- NOD2 (nucleotide binding oligomerization domain containing 2)
- NSD2 (nuclear receptor binding SET domain protein 2)
- PAXIP1 (PAX interacting protein 1)
- PTPN6 (protein tyrosine phosphatase non-receptor type 6)
- STAT6 (signal transducer and activator of transcription 6)
- SUPT6H (SPT6 homolog, histone chaperone and transcription elongation factor)
- TBX21 (T-box transcription factor 21)
- TGFB1 (transforming growth factor beta 1)
- THOC1 (THO complex subunit 1)
- TNF (tumor necrosis factor)
- TNFSF13 (TNF superfamily member 13)
- TNFSF4 (TNF superfamily member 4)
- XCL1 (X-C motif chemokine ligand 1)

Gene set: regulation of b cell mediated immunity
Any process that modulates the frequency, rate, or extent of B cell mediated immunity. (Gene Ontology, GO_0002712)
Link: http://amigo.geneontology.org/amigo/term/GO:0002712
